Organism: Caenorhabditis elegans
Source: WormBase anatomy annotations

Genes expressed here (1):
- mab-5 (Homeobox protein mab-5): WBPaper00001798

Structure: P10.pppp
post-embryonic cell of pedigree P10.pppp
Identifier: WBbt:0007224
Parent terms: is a post-embryonic cell
